GO term: arginase activity
Species: Bos taurus
Database: Gene Ontology annotations
Description: Catalysis of the reaction: L-arginine + H2O = L-ornithine + urea.
Identifier: GO:0004053
Parent terms: is a hydrolase activity, acting on carbon-nitrogen (but not peptide) bonds, in linear amidines
Aspect: molecular function
Evidence codes: IBA biological aspect of ancestor; IEA electronic annotation; ISS sequence or structural similarity

Genes annotated directly (3):
- ARG1 (arginase 1): enables, IEA; IBA
- ARG2 (arginase 2): enables, IEA; IBA; ISS
- AGMAT (agmatinase (putative)): enables, IEA
